PPI Hubs BioGRID 2018
Organism: Caenorhabditis elegans
Source: WormEnrichr
Each entry lists interaction partners of the named gene.

vbh-1, gna-1, npp-19, lst-1, tac-1, rfp-1, dsh-2, lin-5 (dlg-1)
unc-97, lrx-1, spr-5, ZK849.1, pqn-54, crim-1, aak-2, vps-52 (F54B11.7)
pat-12, lrx-1, abu-10, ttm-1, crim-1, F08G2.5 (CELE K08E7.5)
Y69H2.3, T21B6.3, Y39B6A.1, crim-1, crn-1, mup-2, F08G2.5 (T01B7.8)
pqn-71, abu-11, crim-1, abu-15, F08G2.5, Y113G7B.15 (W03G1.5)
alp-1, vps-39, mob-3, rpn-11, crim-1, ZK1307.8 (rps-7)
col-20, thum-1, twk-37, fbxo-11.2, rpn-10, C33G3.6 (mek-1)
clec-86, ndc-80, vha-2, abu-15, rpn-10, F39H12.1, bub-3 (rpl-9)
wrn-1, bir-1, asb-2, ctsa-1.1, rml-3, act-5, csc-1, icp-1 (air-2)
egl-2, syx-4, vha-8, knl-1, R02F11.1, pmk-1, lec-1, mpk-1 (unc-43)
memb-1, vps-39, cest-17, lrx-1, cfim-1, teg-1, gld-1, F42H10.6 (eef-1G)
rps-21, ndx-4, ran-1, ZK849.1, M01E5.3, gakh-1, atp-2 (rps-0)
sorb-1, cdk-5, lin-2, egl-9, gei-18, Cask, valv-1, lin-10 (lin-10)
pabp-2, vbh-1, prmt-1, metl-13, gei-4, lev-11 (pabp-2)
scrm-8, lit-1, ikb-1, twnk-1, gldi-10, sma-3 (ZK1055.7)
kin-2, arrd-13, mig-5, C34C12.8, erm-1, gei-4, smo-1 (C18B2.5)
pbs-6, sorb-1, spr-5, rpy-1, gei-4, ddl-1 (wve-1)
pqn-71, swsn-1, pqn-54, abu-11, abu-15, C18B2.4 (lys-8)
mrg-1, pqn-71, T23D8.3, mig-5, trap-4, mrt-2, abu-15, ZC434.8 (rps-3)
mek-1, nekl-2, ccz-1, abu-15, dlc-1, ceh-40, mpk-1 (col-20)
atn-1, prp-21, C16C8.16, mrt-2, snx-1, abu-15, pbs-2 (pbs-3)
klc-1, C50E3.13, atz-1, dsh-2, meg-4, ikb-1, R07B7.2 (meg-4)
his-72, nhr-41, rtfo-1, pal-1, rpl-7A, tmed-3 (rnh-1.3)
Y7A5A.2, gly-4, rad-54.L2, gst-24, dre-1, hpo-9, cfp-1 (hpo-9)
mrps-17, slfl-5, gei-4, utp-14, hprt-1, nhr-91 (C03C10.4)
lin-15B, mrps-17, npp-19, nud-2, vpr-1, bath-42 (hcp-1)
C40A11.2, metl-9, wdfy-2, syx-7, snx-1, fard-1 (F17E9.5)
kin-2, rme-1, wdfy-2, tag-51, Y51H4A.8, snx-1 (ret-1)
vps-29, ced-1, snx-1, dyb-1, vps-26, snx-6, trp-2, vps-35 (snx-6)
inso-1, nhr-35, mrt-2, ran-1, ubc-1, mat-3, C06E4.2 (crt-1)
C40A11.2, nhr-35, dli-1, sma-3, gpr-1, aldo-2, trak-1 (aldo-2)
alp-1, mig-5, cgh-1, slfl-5, eya-1, gei-4 (F14F9.4)
F54D5.9, C14B1.3, cgh-1, fbxa-101, C27D9.1, F02D10.6, let-756, C27F2.7 (skr-2)
zyg-11, rde-3, cul-2, pal-1, ftt-2, him-3, W03D8.9, elc-1 (zyg-11)
mig-15, ubq-2, Y54E10A.6, lin-45, arp-6, trp-2 (ahcy-1)
erfa-3, nhr-2, unc-37, hsp-90, pal-1, F49H12.3, eif-2Balpha (nhr-67)
hda-1, ces-1, nhr-67, eif-3.C, ceh-45, pop-1, lsy-22, lev-11 (unc-37)
sipa-1, T05F1.4, cox-15, srx-117, ztf-8, sma-1, dyf-17, npp-10 (pqn-11)
bet-1, scrm-8, bir-1, rpn-11, cks-1, mett-10 (sel-11)
mes-2, rfc-3, K12H4.5, unc-96, F25H8.2, mes-3 (mes-6)
